# Smoldering myeloma

Organism: Homo sapiens
Source: Enrichr library DisGeNET
Set type: genes associated with a disease
Resource: https://www.disgenet.org

Genes (17):
- ALB (albumin)
- CASP1 (caspase 1)
- CCND1 (cyclin D1)
- CCND3 (cyclin D3)
- CDKN2A (cyclin dependent kinase inhibitor 2A)
- CDKN2C (cyclin dependent kinase inhibitor 2C)
- FGF2 (fibroblast growth factor 2)
- IL1B (interleukin 1 beta)
- KIT (KIT proto-oncogene, receptor tyrosine kinase)
- MYC (MYC proto-oncogene, bHLH transcription factor)
- MYOM2 (myomesin 2)
- PCNA (proliferating cell nuclear antigen)
- PTP4A3 (protein tyrosine phosphatase 4A3)
- SDC1 (syndecan 1)
- SMR3B (submaxillary gland androgen regulated protein 3B)
- TP53 (tumor protein p53)
- VEGFA (vascular endothelial growth factor A)
